Organism: Drosophila melanogaster
Source: FlyBase phenotype annotations (phenotypic class, or the anatomical structure affected)

Genes whose perturbation gives this phenotype (4):
- dsl (diskless): dsl<m137> (larval stage) PMID:6813163; dsl<g30> (larval stage) PMID:6813163; dsl<e20> (larval stage) PMID:6813163; 1 more
- ida (imaginal discs arrested): ida<Δ107> PMID:11870214
- l(1)air6 (lethal aberrant immune response 6): l(1)air6<1> PMID:1907895
- l(1)dd3 (lethal (1) discs degenerate 3): l(1)dd3<1>

Phenotype: foregut imaginal ring
Ring of imaginal tissue located in the embryonic/larval gut, at the junction of the foregut and midgut epithelia in the anterior part of the proventriculus. It is the precursor of the posterior region of the adult foregut.
Identifier: FBbt:00001836
Parent terms: is a imaginal ring; is a anterior ectoderm derivative; is a gut section; part of embryonic/larval foregut
